Organism: Mus musculus
Source: miEAA, GO Annotations indirect mature

microRNAs (11):
mmu-let-7b-5p mmu-miR-1199-5p mmu-miR-181a-5p mmu-miR-21a-5p mmu-miR-3069-3p mmu-miR-3095-3p mmu-miR-340-5p mmu-miR-370-3p mmu-miR-378a-3p mmu-miR-503-5p mmu-miR-9-5p

microRNA set: response to luteinizing hormone (GO:0034699)
